# S-adenosylmethionine metabolic process

Organism: Bos taurus
Source: Gene Ontology annotations
Aspect: biological process
Evidence codes: IBA biological aspect of ancestor; IEA electronic annotation

The chemical reactions and pathways involving S-adenosylmethionine, S-(5'-adenosyl)-L-methionine, an important intermediate in one-carbon metabolism.

Genes annotated directly (1):
- LOC112443696 (glycine N-methyltransferase): involved in, IBA; IEA

Genes annotated directly: involved in, IEA (15):
- SUV39H1 (SUV39H1 histone lysine methyltransferase)
- RNMT (RNA guanine-7 methyltransferase)
- PNMT (phenylethanolamine N-methyltransferase)
- INMT (indolethylamine N-methyltransferase)
- ICMT (isoprenylcysteine carboxyl methyltransferase)
- BHMT2 (betaine--homocysteine S-methyltransferase 2)
- CAMKMT (calmodulin-lysine N-methyltransferase)
- NNMT (nicotinamide N-methyltransferase)
- SETD7 (SET domain containing 7, histone lysine methyltransferase)
- COQ5 (coenzyme Q5, methyltransferase)
- METTL1 (methyltransferase 1, tRNA methylguanosine)
- METTL14 (methyltransferase 14, N6-adenosine-methyltransferase non-catalytic subunit)
- SETDB1 (SET domain bifurcated histone lysine methyltransferase 1)
- DOT1L (DOT1 like histone lysine methyltransferase)
- GNMT (glycine N-methyltransferase)

Further genes annotated to more specific terms (12):
A0A3Q1MMF6, ADI1, AHCY, AHCYL2, APIP, ENOPH1, MAT1A, MAT2A, MAT2B, MRI1, MTAP, SPRTN

Identifier: GO:0046500
Synonyms: S-adenosyl methionine metabolic process; S-adenosyl methionine metabolism; S-adenosylmethionine metabolism; SAM metabolic process
Parent terms: is a sulfur compound metabolic process
Child terms with annotated genes: S-adenosylmethionine biosynthetic process (5); L-methionine cycle (7)
